Organism: Caenorhabditis elegans
Source: WormBase anatomy annotations

Genes expressed here (1):
- lin-29 (C2H2-type domain-containing protein;Zinc finger transcription factor lin-29): WBPaper00003403

Structure: B.arpa
post-embryonic cell of pedigree B.arpa
Identifier: WBbt:0007069
Parent terms: is a post-embryonic cell
